Organism: Macaca mulatta
Source: Gene Ontology annotations
Aspect: cellular component
Evidence codes: IBA biological aspect of ancestor; IEA electronic annotation

Genes annotated directly (5):
- SNAPC3 (small nuclear RNA activating complex polypeptide 3): part of, IBA; IEA
- SNAPC5 (small nuclear RNA activating complex polypeptide 5): part of, IEA
- SNAPC2 (small nuclear RNA activating complex polypeptide 2): part of, IEA
- SNAPC1 (small nuclear RNA activating complex polypeptide 1): part of, IBA; IEA
- SNAPC4 (small nuclear RNA activating complex polypeptide 4): part of, IBA; IEA

GO term: snRNA-activating protein complex
A protein complex that recognizes the proximal sequence element of RNA polymerase II and III snRNA promoters.
Identifier: GO:0019185
Synonyms: SNAPc
Parent terms: is a transcription regulator complex
